Organism: Homo sapiens
Source: Enrichr library lncHUB lncRNA Co-Expression
Set type: genes whose expression correlates most with the named gene across public RNA-seq samples
Resource: https://amp.pharm.mssm.edu/lnchub/

Genes (100):
- ABCB5 (ATP binding cassette subfamily B member 5)
- ABL2 (ABL proto-oncogene 2, non-receptor tyrosine kinase)
- ACOT7 (acyl-CoA thioesterase 7)
- ADSL (adenylosuccinate lyase)
- ASXL1 (ASXL transcriptional regulator 1)
- BIRC7 (baculoviral IAP repeat containing 7)
- C10orf90 (chromosome 10 open reading frame 90)
- CAPN3 (calpain 3)
- CDH19 (cadherin 19)
- CDK2 (cyclin dependent kinase 2)
- CHAMP1 (chromosome alignment maintaining phosphoprotein 1)
- CNBD2 (cyclic nucleotide binding domain containing 2)
- CPNE1 (copine 1)
- CYB5R3 (cytochrome b5 reductase 3)
- CYTH3 (cytohesin 3)
- DIP2C (DIP2 acetate--CoA ligase C (putative))
- DLGAP4 (DLG associated protein 4)
- DNAJB7 (DnaJ heat shock protein family (Hsp40) member B7)
- DNASE2B (deoxyribonuclease 2 beta)
- DSTYK (dual serine/threonine and tyrosine protein kinase)
- EDNRB (endothelin receptor type B)
- F2R (coagulation factor II thrombin receptor)
- FAM78B (family with sequence similarity 78 member B)
- FARP2 (FERM, ARH/RhoGEF and pleckstrin domain protein 2)
- FMN1 (formin 1)
- FOXD3 (forkhead box D3)
- GJA3 (gap junction protein alpha 3)
- GPR180 (G protein-coupled receptor 180)
- HMCN1 (hemicentin 1)
- HPS4 (HPS4 biogenesis of lysosomal organelles complex 3 subunit 2)
- HPS5 (HPS5 biogenesis of lysosomal organelles complex 2 subunit 2)
- HRK (harakiri, BCL2 interacting protein)
- IGSF11 (immunoglobulin superfamily member 11)
- IGSF3 (immunoglobulin superfamily member 3)
- INPP5F (inositol polyphosphate-5-phosphatase F)
- IRF4 (interferon regulatory factor 4)
- KCTD20 (potassium channel tetramerization domain containing 20)
- L3MBTL2 (L3MBTL histone methyl-lysine binding protein 2)
- LNPK (lunapark, ER junction formation factor)
- MAD1L1 (mitotic arrest deficient 1 like 1)
- MCOLN3 (mucolipin TRP cation channel 3)
- MED15 (mediator complex subunit 15)
- MFSD12 (major facilitator superfamily domain containing 12)
- MICAL3 (microtubule associated monooxygenase, calponin and LIM domain containing 3)
- MIEF1 (mitochondrial elongation factor 1)
- MIMS2 (mitochondrial inner membrane structural 2)
- MINAR1 (membrane integral NOTCH2 associated receptor 1)
- MITF (melanocyte inducing transcription factor)
- MLANA (melan-A)
- MMP17 (matrix metallopeptidase 17)
- MYEF2 (myelin expression factor 2)
- MYO10 (myosin X)
- MYO5A (myosin VA)
- MYO9B (myosin IXB)
- NSG1 (neuronal vesicle trafficking associated 1)
- OR2C3 (olfactory receptor family 2 subfamily C member 3)
- OR5J2 (olfactory receptor family 5 subfamily J member 2)
- OR5T3 (olfactory receptor family 5 subfamily T member 3)
- OR7A5 (olfactory receptor family 7 subfamily A member 5)
- OR7C1 (olfactory receptor family 7 subfamily C member 1)
- OR9G1 (olfactory receptor family 9 subfamily G member 1)
- P2RX7 (purinergic receptor P2X 7)
- PACSIN2 (protein kinase C and casein kinase substrate in neurons 2)
- PARVB (parvin beta)
- PAX3 (paired box 3)
- PHACTR1 (phosphatase and actin regulator 1)
- PLOD3 (procollagen-lysine,2-oxoglutarate 5-dioxygenase 3)
- PLXNC1 (plexin C1)
- PMEL (premelanosome protein)
- POLDIP3 (DNA polymerase delta interacting protein 3)
- POLR3G (RNA polymerase III subunit G)
- PRAME (PRAME nuclear receptor transcriptional regulator)
- QPCT (glutaminyl-peptide cyclotransferase)
- RXRG (retinoid X receptor gamma)
- SAMM50 (SAMM50 sorting and assembly machinery component)
- SGCD (sarcoglycan delta)
- SHC4 (SHC adaptor protein 4)
- SLAMF9 (SLAM family member 9)
- SLC24A5 (solute carrier family 24 member 5)
- SLC45A2 (solute carrier family 45 member 2)
- SLC5A4 (solute carrier family 5 member 4)
- SLC6A15 (solute carrier family 6 member 15)
- SNCA (synuclein alpha)
- SNX8 (sorting nexin 8)
- SOX10 (SRY-box transcription factor 10)
- SOX5 (SRY-box transcription factor 5)
- SPATS1 (spermatogenesis associated serine rich 1)
- SSUH2 (ssu-2 homolog)
- STX7 (syntaxin 7)
- TBC1D7 (TBC1 domain family member 7)
- TEKTIP1 (tektin bundle interacting protein 1)
- TFAP2A (transcription factor AP-2 alpha)
- TRIM51 (tripartite motif-containing 51)
- TRIM51G (tripartite motif-containing 51G)
- TTYH3 (tweety family member 3)
- UBL3 (ubiquitin like 3)
- VAT1 (vesicle amine transport 1)
- ZC3H7B (zinc finger CCCH-type containing 7B)
- ZFYVE16 (zinc finger FYVE-type containing 16)
- ZNF280A (zinc finger protein 280A)

Gene set: LINC02735
